GO term: negative regulation of gastric acid secretion
Species: Bos taurus
Database: Gene Ontology annotations
Description: Any process that decreases the rate frequency or extent of gastric secretion. Gastric secretion is the regulated release of gastric acid (hydrochloric acid) by parietal or oxyntic cells during digestion.
Identifier: GO:0060455
Parent terms: is a negative regulation of secretion; is a regulation of gastric acid secretion; is a negative regulation of digestive system process
Regulates: negatively regulates gastric acid secretion
Child terms with annotated genes: negative regulation of gastrin-induced gastric acid secretion (1)
Aspect: biological process
Evidence codes: IBA biological aspect of ancestor

Genes annotated directly (2):
- TFF2 (trefoil factor 2): involved in, IBA
- PTGER3 (prostaglandin E receptor 3): involved in, IBA

Further genes annotated to more specific terms (1):
- SCT (secretin)
